Gene list: rhabdomyosarcoma cell line
Species: Homo sapiens
Database: Harmonizome dataset TISSUES Text-mining Tissue Protein Expression Evidence Scores
Set type: tissue
Association: protein-tissue associations from automated text-mining of biomedical literature
Measurement: association by text-mining

Genes (286):
RHD, CHRNA4, RDM1, PAX3, GOLPH3L, GNRH2, TOMM34, ESS2, POM121L7P, DUX4L6, DUX4L8, CDO1, MYOD1, MYOG, PAX7, ATP1B4, IGFBP6, FLI1, CHRNA1, MDM2, ULK3, KCNN1, IGF2, KCNN2, MRM2,
KCNN3, FTSJ3, GSTT2, DDX42, TP53, GSTT2B, XAB2, CDON, CHRNE, TOMM20, MUSK, MYCN, RPS5, IGF1R, EWSR1, COL19A1, SLC10A6, ETF1, SLC10A4, TFAP4, TRIM24, AP2B1, RPLP1, NAP1L4, CDKN1A,
TOP1, RAPSN, MGST1, ESD, SLC10A3, MYF6, MLNR, GPC5, MTOR, EPHA3, ITM2A, C19orf48P, ACOT1, BARHL1, PTGDS, TDP1, TNFRSF10C, MMP2, GRIN3B, GSTM4, MSTN, TMPO, FTSJ1, KIF2C, CDK4,
TNFSF10, POPDC1, WNT2, HLTF, FGFR1, MMRN1, AKT1, COL9A1, PHLDA2, DYRK1B, TFAP2B, MYC, SLAMF6, KHK, DES, FOS, TRIM5, MET, XPR1, CASP3, USF1, TSPAN1, KAT2B, PIAS2, PLAGL1,
NT5C2, ACVR2B, EMILIN1, SP1, HRAS, COL5A1, MIR133B, AGER, SLC67A1, DPYSL3, DGCR8, SH2D3C, COL14A1, COL11A1, CKM, UTS2, GRM8, NNAT, CARM1, IGF1, CSPG4, FGF2, PDZK1IP1, GRIA4, SMARCA4,
ULBP2, CDC25C, CDKN2C, STAT1, MYF5, SUOX, FLT1, PEG3, CREBBP, PIDD1, CCND1, KRT75, SET, TGFB1, CCNB1, ABCB1, YES1, ZHX2, TNFRSF10A, UTS2R, GSTA1, RB1, BOC, DIABLO, TFRC,
FOXO1, CDC42, CD4, EPS15, MCRIP2, BCKDHB, SMARCB1, IL15, PRKDC, GRIK4, MLN, TNF, CCND2, CREB1, TGFA, ENO2, TP53INP1, ROS1, UCN2, FN1, CDK2, RPS6KA1, DDIT3, PDGFC, ADAR,
TIMP2, LIFR, RHEB, DAND5, ACVR2A, BMP1, AHCY, COL3A1, KLF2, TNFRSF14, CREM, LTBR, CA13, SGK1, NOTCH3, CDK6, RPS6, RBP3, TYRO3, NOTCH4, CD81, PLEK, EZH2, JUP, JAG1,
FRY, MYEF2, PRDX5, SAG, KCNMA1, H4C14, H4C9, H4C15, H4C3, H4C1, H4C2, H4C8, H4C4, H4C11, H4C6, H4C5, H4C12, TGFB3, H4C13, H4C16, IL1A, DLL1, CD9, IRF6, RARS1,
VEGFA, HLA-A, GNRH1, SOX4, CDC20, CALR, IFNA2, BAX, LIG1, GRIN2D, HLA-G, FURIN, EIF2AK3, EFNA1, TGFB2, CTNNB1, GSTA2, DDX19B, COL1A2, RET, KLK15, IGHV3-30, EFNA5, LIG4, NGFR,
CD83, PTPN12, HSPA5, KCNJ8, PRODH, SERPINA5, CXCL16, TXN, HLA-DRB1, STAT2, ACHE, LOX, CD276, LIG3, FGF1, LPL, SERPIND1, CXCL12, DRD3, SOX9, SCARB2, CDH2, ODC1, SLC10A1, FGFR4,
SLC10A2, NLE1, TYK2, DECR1, HDAC9, LCK, MMP11, GSTA3, SCN3A, TXNRD2, GSTA4
